Disease: Imerslund-Grasbeck Syndrome 2
Species: Homo sapiens
Database: Rat Genome Database disease ontology annotations
Identifier: DOID:9007240
Synonyms: IGS2; Imerslund-Grasbeck syndrome type 2; megaloblastic anemia-1, Norwegian type; megaloblastic anemia, Norwegian type; MGA1 Norwegian type
Parent terms: is a Imerslund-Grasbeck Syndrome
Evidence codes: IAGP association of genotype and phenotype

Genes annotated directly (1):
- AMN (amnion associated transmembrane protein): IAGP from ClinVar; IAGP from OMIM; IAGP from ClinVar PMID:12590260; 3 more
